RBM24 (Homo sapiens): relations recorded in MSigDB transcription factor motif sets

RBM24 has its expression controlled by AR; FOXN1; HNF4A; LEF1; MAX; MYC; NR3C1; PGR; SP1; SP3; VDR.